Disease: epidermolysis bullosa simplex 1C
Species: Danio rerio
Database: Alliance of Genome Resources disease annotations
Description: An epidermolysis bullosa simplex that is characterized by skin blistering that begins anytime between childhood and adulthood and is usually limited to the hands and feet and that has material basis in heterozygous mutation in the keratin-14 gene (KRT14) on chromosome 17q21.
Identifier: DOID:0080510
Synonyms: Acral Form EBS; EBS1C; Epidermolysis Bullosa of Hands and Feet; epidermolysis bullosa simplex 1C, Weber-Cockayne type; epidermolysis bullosa simplex localized type; epidermolysis bullosa simplex Weber-Cockayne type
Parent terms: is a autosomal dominant disease; is a epidermolysis bullosa simplex
Evidence codes: IEA electronic annotation

Associated genes (7):
- cyt1l (type I cytokeratin, enveloping layer, like): implicated via orthology, IEA based on KRT14 (Hsa)
- krt91 (keratin 91): implicated via orthology, IEA based on KRT14 (Hsa)
- krt92 (keratin 92): implicated via orthology, IEA based on KRT14 (Hsa)
- krt17 (keratin 17): implicated via orthology, IEA based on KRT14 (Hsa)
- krt96 (keratin 96): implicated via orthology, IEA based on KRT14 (Hsa)
- krt97 (keratin 97): implicated via orthology, IEA based on KRT14 (Hsa)
- cyt1 (type I cytokeratin, enveloping layer): implicated via orthology, IEA based on KRT14 (Hsa)
